Organism: Candida albicans SC5314
Source: Gene Ontology annotations
Aspect: biological process
Evidence codes: IBA biological aspect of ancestor; IEA electronic annotation

Genes annotated directly (3):
- GDH3 (glutamate dehydrogenase (NADP(+))): acts upstream of or within, IEA
- GLN1 (glutamate--ammonia ligase): acts upstream of or within, IEA
- GLT1 (glutamate synthase (NADH)): acts upstream of or within, IEA | involved in, IBA

GO term: ammonia assimilation cycle
The pathway by which ammonia is processed and incorporated into a cell. In an energy-rich (glucose-containing), nitrogen-poor environment, glutamine synthetase and glutamate synthase form an ammonia assimilatory cycle, in which ammonia is incorporated into L-glutamate to form L-glutamine, which then combines with alpha-ketoglutarate to regenerate L-glutamate. This ATP-dependent cycle is essential for nitrogen-limited growth and for steady-state growth with some sources of nitrogen.
Identifier: GO:0019676
Synonyms: glutamate metabolic process via glutamine and ammonia; glutamate metabolism via glutamine and ammonia
Parent terms: is a glutamate metabolic process; is a L-glutamine metabolic process; is a nitrogen utilization
